Organism: Saccharomyces cerevisiae S288C
Source: Saccharomyces Genome Database phenotype annotations

Genes whose perturbation gives this phenotype (1):
- TDH3 (glyceraldehyde-3-phosphate dehydrogenase (phosphorylating) TDH3): overexpression, classical genetics PMID:30031471

Phenotype: resistance to chemicals: increased (5-chloro-7-iodoquinolin-8-ol)
Parent terms: is a resistance to chemicals: increased
